Organism: Caenorhabditis elegans
Source: Alliance of Genome Resources curated wild-type expression

Genes expressed here (4):
- egl-18 (Putative transcription factor egl-18): (Nematoda Life Stage, in situ reporter) PMID:11532911
- elt-6 (Transcription factor elt-6): (Nematoda Life Stage, in situ reporter) PMID:11532911
- hlh-2 (Helix-loop-helix protein hlh-2): (Nematoda Life Stage, immunohistochemistry) PMID:9187144
- pes-1 (Forkhead box protein pes-1): (Nematoda Life Stage, in situ reporter) PMID:8162851

Structure: ABalpppaa
embryonic cell
Identifier: WBbt:0006400
Parent terms: is a embryonic cell
